# shmoo formation: absent

Organism: Candida albicans SC5314
Source: Candida Genome Database phenotype annotations

An alteration of morphology such that the cell has a mating projection, formed in response to mating pheromone by cells of Saccharomyces and other fungi with similar life cycles. Named after the Al Capp cartoon character, whose shape it resembles.

Genes whose perturbation gives this phenotype (1):
- CST5 (Cst5p): null, homozygous diploid, classical genetics, alpha pheromone response assay PMID:21249169; null, homozygous diploid, classical genetics, repressed - without doxycyclin, in response to alpha pheromo PMID:21221248
